SCAPULOPERONEAL MYOPATHY, X-LINKED DOMINANT
Homo sapiens, DisGeNET, all sources

UMLS: C2678061
Class: Disease or Syndrome

Score 0.3 or more (1):
- FHL1 (four and a half LIM domains 1)

Score below 0.1, mostly text-mined (29):
FAS FASLG MC1R TP53 ALOX5 ALOX15 CASP3 CASP6 CASP7 CDKN2A CUX1 ESR1 GSTP1 GSTT1 IFI27 LPP MDM2 MDM4 PSMD9 TP73 CYTIP CRTAP ZNRD2 DCTN6 TMED7
ARHGAP24 TICAM2 TMED7-TICAM2 H3P23
